Factor: elt-3 (Transcription factor elt-3)
Organism: Caenorhabditis elegans
Source: ChIP-Atlas target genes
Method: ChIP-seq peaks within 5 kb of the transcription start site, averaged over public experiments; at most 1,000 genes are listed

Genes ranked by mean peak score (1000):
F52G2.3 fbxa-55 clc-22 Y14H12A.1 pef-1 dnc-6 Y54E10A.10 lgx-1 Y48D7A.1 Y41G9A.6 C54G7.1 2L52.1 nas-30 Y14H12A.2 Y50D4B.2 lgc-26 nas-6 C55C3.8 vha-7 C26H9A.3 nlp-56 Y57G11C.8 Y57G11C.1130 frm-5.2 C24H10.4
C24H10.3 nlp-46 lgmn-1 T28H10.2 tir-1 Y80D4G.2 R13A5.11 hex-5 B0403.6 ZK1086.3 ZK1086.2 idpp-2 srsx-25 Y62E10A.3 W02A2.8 cyp-33C9 Y73C8C.4 sdz-19 Y43F8B.2 best-2 B0564.2 Y73F4A.2 Y73F4A.1 ule-5 Y62H9A.8
Y62H9A.7 trf-2 pot-3 ufm-1 tomm-7 tag-307 rpl-35 nsph-3.1 Y69E1A.1 H19J13.2 C04B4.6 C04B4.1 Y39G8B.9 tmed-13 Y73B6BL.27 cpn-3 sri-63 btb-17 F39E9.14 rpl-15 K11H12.8 K11H12.1 npr-30 fbxa-6 cTel54X.2
stha-3 rpl-3 brc-1 acs-19 eif-2Bdelta C50F4.8 timm-17B.1 tctn-1 rpl-18A cyc-2.1 Y17G9B.5 Y17G9B.4 str-66 cTel55X.1 coq-5 zig-13 ver-1 ska-3 rps-12 rcan-1 pst-2 F54E7.9 wve-1 R06C1.4 nas-29
F58A6.5 F58A6.1 srh-209 Y51A2B.9 Y51A2B.16 srv-22 srv-21 srv-19 dhp-1 cpg-3 adsl-1 R06C7.6 stc-1 iff-2 F54C9.14 ttr-17 ell-1 vha-19 Y55H10A.2 rps-19 hsr-9 T05F1.2 fbxa-190 F56C3.7 cdc-48.1
C06A1.7 C06A1.6 unc-30 clec-9 sre-47 Y39G8B.13 Y39G8B.10 srj-6 srh-246 srh-245 F31F4.17 acr-25 ZK899.6 ZK899.5 W02H3.3 ZK1025.8 ZK1025.2 egas-3 egas-1 col-42 nhr-244 puf-9 dct-11 atat-2 fbxa-75
fbxa-28 clec-47 Y119C1B.3 Y49G5A.1 gei-1 pes-10 mom-1 lev-9 cest-16 rfc-4 panl-2 eef-1A.1 F31E3.2 F31E3.12 Y102F5A.1 F22H10.3 F22H10.2 W04G3.11 lec-4 gmeb-3 str-222 str-221 Y46H3D.1 T22F3.11 Y46G5A.28
srg-34 fbxa-35 prhg-1 epg-9 Y69A2AR.47 pudl-1 clec-80 Y54G2A.48 xrn-2 rpl-37A bop-1 W03H9.1 tald-1 set-21 rpl-7A cox-5A mpz-6 arrd-2 Y51B9A.6 Y51B9A.5 tasp-1 rpl-11.2 rnf-113 hpl-2 dpy-28
K01G5.10 AH9.1 dbd-18 nspc-20 nspc-19 nspc-18 nspc-17 nspc-16 rps-20 ekl-4 Y105E8A.14 Y105E8A.13 pugs-9 W08E12.7 W08E12.6 rpl-10a nhr-259 Y71F9AL.9 Y71F9AL.8 Y71F9AL.12 ugt-24 C49A9.6 C49A9.10 ins-39 Y106G6E.4
Y34F4.3 clc-23 K08D8.6 K08D8.12 K08D8.11 K08D8.1 tra-3 dld-1 nspg-9 ifbp-1 rps-15A polh-1 F53A3.7 mig-5 dylt-3 cct-1 Y7A5A.7 T05C12.4 srz-32 grd-3 grd-13 C04C3.7 rps-3A ins-17 ifet-1
Y81B9A.2 Y81B9A.1 vha-15 tbb-4 memb-1 tag-115 rpl-12 lin-54 cox-11 JC8.7 JC8.4 pwp-1 arrd-1 F09E10.7 F09E10.6 F09E10.1 fbxa-169 C31C9.9 nhr-104 R11E3.1 pms-2 nhr-68 nhr-101 H12C20.7 nhr-80
H10E21.4 H10E21.1 C04G6.2 C04G6.13 gtr-1 F25E2.2 haf-7 cyp-29A4 T06E4.21 mrpl-55 dpm-1 gpap-1 scpr-1 T04B8.1 spcs-3 dpf-6 K12H4.6 K12H4.5 K12H4.3 mals-1 rpn-8 msp-51 msp-113 mrps-6 egg-5
ZK354.7 ZK354.6 R12E2.11 idpb-3 idpb-1 pudl-2 F07A11.5 srx-93 rps-28 Y41D4B.4 T04B8.5 T22F3.10 cbl-1 mec-17 math-41 fbxc-19 fbxb-10 fbxa-3 col-115 arf-5 ZC334.7 Y71A12B.12 C08E8.3 C08E8.11 srz-9
fbxa-208 fbxb-58 ZK380.2 cdc-6 acin-1 Y47D9A.4 C43E11.9 egl-27 tbc-6 soc-1 pmt-2 twk-30 rps-15 F36A2.9 F36A2.7 F36A2.10 xol-1 fbxa-77 fbxa-76 spp-16 sec-61.G F32D8.7 F32D8.5 F32D8.4 F32D8.14
F32D8.13 F32D8.12 cdo-1 Y41G9A.17 slrp-1 nuaf-1 nhr-35 grl-17 bir-2 F55G7.5 F55G7.3 C56A3.8 xpo-2 imb-3 C53D5.5 rcor-1 pde-2 nlp-40 R08D7.7 uaf-1 rab-18 par-2 kbp-4 C44F1.1 tbcc-1
cox-6B Y71H2AM.6 nduc-2 Y71H2AM.20 him-5 D1086.8 D1086.5 D1086.3 D1086.2 D1086.1 F58D12.3 rpl-22 ify-1 C27A2.12 F43E12.1 str-176 vet-6 tmed-3 syp-6 mei-2 ipgm-1 bag-1 ssp-36 msp-79 spe-46
hgo-1 W06D4.3 acly-1 D1005.5 lgc-35 rpn-11 K07D4.2 Y48G8AR.8 srb-16 pqn-21 F20B6.9 D2023.3 D2023.1 F19B10.10 F19B10.1 C54E4.5 srx-125 nspc-15 nspc-14 F19H6.6 F19H6.5 srdf-2.1 dpyd-1 sys-1 eif-3.C
T23D8.3 rps-10 fbp-1 tmem-39 D1007.4 nssp-5 D1007.10 fbxb-97 fbxb-96 fbxb-95 T27A8.7 T27A8.2 C52E2.3 C52E2.2 ret-1 npr-13 fbxb-99 Y8A9A.2 sco-1 gtf-2F1 Y46G5A.39 C01F1.6 rml-4 ntl-11 nhr-119
mog-4 ints-4 cox-4 fdx-2 Y73F8A.26 W09C5.12 ets-10 cka-2 C52B9.19 ztf-7 lipl-2 F46B6.6 nep-25 lec-5 ZK1248.17 H41C03.3 str-249 clec-179 nssp-42 C42D4.13 srlf-7 lea-1 tomm-20 snb-2 Y20C6A.4
F23H12.3 C17G10.7 C17G10.6 C34B4.2 vha-8 stdh-3 stdh-1 fust-1 T07F8.1 C27H5.2 C17H12.2 C06B3.7 C06B3.6 edc-4 Y105C5B.1413 W05F2.7 hum-8 mltn-8 lipl-5 ZK6.8 pdcd-2 mpc-1 gpch-1 R07E5.19 R07E5.11
nhr-12 R04B5.7 R04B5.6 R04B5.5 R04B5.11 snf-2 F55H12.7 spe-54 F55H12.2 F31F7.2 phip-1 wwp-1 psf-3 icd-2 dbd-1 sop-3 plk-2 Y71F9B.9 set-16 drr-2 acbp-5 T12D8.10 dnsn-1 C24H12.4 vig-1
elk-2 nstp-10 mdf-1 his-41 his-37 his-35 ehbp-1 T07D3.9 T07D3.2 C50F4.6 srbc-27 Y51B9A.7 T27C5.10 C04G6.6 tag-340 nhl-2 kbp-2 nhr-31 K07F5.22 K07F5.16 K07F5.15 C49A9.5 srv-16 Y105C5B.9 Y105C5B.8
nyn-1 srlf-26 srt-28 C24B9.3 xdh-1 chaf-1 T06D10.3 F55B11.6 lig-4 akap-17A clk-2 T23F6.2 idpp-7 C07H6.2 dct-7 F15E6.9 F15E6.4 F15E6.3 F15E6.10 lag-1 sur-5 his-40 his-38 serp-1.1 ccm-2
acox-1.6 rnp-9 C07A4.2 acd-5 Y116A8A.6 Y116A8A.2 Y116A8A.150 C01A2.1 nlp-55 scd-1 grl-19 K08F11.1 egl-9 chw-1 F22E12.3 xpg-1 vps-36 ucr-11 tre-1 spg-20 eef-1G dad-1 ctf-4 W01B11.6 W01B11.1
dbd-16 vti-1 mrps-7 mans-1 Y57G11C.5 degl-1 Y57G11C.43 Y57G11C.3 D2030.2 tps-2 catp-4 str-67 set-15 rnst-2 mrck-1 mys-2 ceh-90 C27D8.3 C27D8.2 nhr-14 ufd-3 C05C10.7 C05C10.5 C05C10.3 pyk-1
mrpl-54 eef-2 clsp-1 F25H5.10 T13G4.4 T13G4.1 C46H3.1 C27D8.1 F16G10.14 F16G10.13 F16G10.1 nhr-5 Y73F8A.1159 hprt-1 Y105E8B.6 wip-1 nhr-19 mdt-11 larp-1 crh-1 R144.3 R144.13 rsp-4 ndx-6 mdt-19
ccpp-6 brap-2 apb-1 Y23H5B.8 Y23H5B.3 T20D4.15 swp-1 rpl-23 hpo-28 B0336.12 slc-25A21 C05G5.7 C05G5.3 wshc-2 rba-1 nra-2 lin-53 ate-1 Y71F9B.13 Y71F9B.1 K07A1.10 rab-14 nipi-3 W05H12.4 str-83
nlp-34 nlp-31 nlp-30 nlp-29 eppl-1 npr-45 mage-1 gpx-4 egrh-3 Y94H6A.3 F40E3.3 str-52 srbc-20 C45H4.21 C45H4.13 ctl-3 ctl-2 ctl-1 elt-3 phat-4 nhr-57 lgc-1 ced-1 asns-2 T05B4.13
trpp-3 mrps-23 clu-1 ceh-76 prp-40 spe-45 rps-23 dpm-3 aass-1 mcrs-1 atp-1 T26E3.7 rps-4 deb-1 Y43B11AR.3 rpsa-1 rbg-3 B0393.8 fbxl-2 tba-2 prx-11 pbs-2 gale-1 fbxa-140 eif-6
C47B2.2 F22F7.12 wrt-5 pcn-1 cat-2 zwl-1 rpl-42 rpl-36A nuo-1 nbs-1 lam-1 dot-1.1 W03F8.6 W03F8.4 mtrf-1L C09H10.5 C09H10.4 fbxc-23 csp-1 csc-1 twk-34 str-101 spe-41 Y6E2A.1 K01A11.3
C34C12.8 C34C12.2 C34C12.12 C34C12.1 rhy-1 oac-54 Y61B8B.3 slc-25A18.2 plk-3 aakg-5 ZK892.6 R53.8 R53.5 F55G1.7 F55G1.6 F13B6.3 clec-135 C16A11.7 rgs-8.2 fbxa-41 fbxa-40 nhr-42 nhr-162 nhr-140 nhr-139
nhr-107 col-94 col-93 col-92 yju-2 rps-14 rpl-36 epg-4 ndab-2 B0334.20 tub-2 thoc-7 scm-1 rpl-29 Y71G12A.5 B0513.4 scl-19 pdhk-2 asp-19 asp-18 nssp-33 nspe-8 nspe-7 nspe-5 nspe-1
Y38E10A.28 Y38E10A.14 ssp-16 spch-3 nmrk-1 ndk-1 T27A3.8 T27A3.5 F25H2.7 cert-1 glb-11 alg-2 Y1A5A.1 C36E8.6 pfkb-1.2 mcu-1 H32C10.1 bcc-1 M7.8 M7.7 ttc-7 rbg-2 hlh-33 ddp-1 Y65B4BL.1
T22C1.9 T22C1.8 T22C1.12 pcaf-1 fos-1 cpg-4 attf-2 Y47G6A.18 semo-1 F09G2.8 F09G2.2 F09G2.1 Y47H10A.5 Y47H10A.4 Y47H10A.3 rpb-3 rbd-1 pas-4 cle-1 T23F6.3 C36B1.6 C36B1.14 C36B1.13 mec-10 rpb-11
lem-2 W01G7.4 Y119C1B.11 aakg-1 xbx-5 srg-46 pqn-27 mtm-3 Y105C5A.13 Y105C5A.1272 Y105C5A.1268 Y105C5A.12 F32H5.4 E01G4.3 col-147 col-146 T06E4.5 idpc-3 C53C11.4 cpsf-1 cng-2 K09E9.4 fbxa-90 efl-1 add-2
T26A8.4 pdtf-1 spas-1 pqn-16 gad-3 efhc-1 eelo-2 T14G12.6 T14G12.12 F56H9.2 tmem-258 mdt-6 Y57E12AR.1 Y57E12AL.6 Y57E12AL.2 Y57E12AL.1 nssp-53 ssna-1 rps-24 ears-2 T07A9.14 uncp-18 rpl-4 lmd-2 dao-3
anc-1 Y119C1A.1 K07E3.4 B0041.8 B0041.5 B0041.12 srw-145 arrd-10 R10D12.1 M01E5.2 C06B3.16 Y75D11A.6 plc-2 hat-1 cyn-7 cyn-3 chl-1 bath-36 Y75B12B.3 Y75B12B.11 Y75B12B.1 M03C11.3 F16A11.1 C17E4.1 ekl-5
Y26E6A.2 pamn-1 gst-42 D1053.4 D1053.2 irld-2 F02C12.3 F02C12.2 rpl-6 Y37A1A.2 prps-1 clec-163 gar-2 F47D12.9 F47D12.3 btb-10 K02E7.7 K02E7.4 xbx-9 srx-113 rpl-28 mrpl-49 R11D1.13 nssp-67 zfyv-19
K01A11.1 F56H9.6 pyr-1 D2085.7 fmo-2 Y73B3A.4 R102.1 K08C7.6 K08C7.4 try-3 paqr-1 best-9 Y41C4A.18 Y41C4A.12 F57B10.8 pck-2 col-7 col-62 R11A5.6 C15A11.7 C15A11.4 vps-4 npr-23 hst-2 gsa-1
C34F6.5 C34F6.11 vha-13 scrm-2 cept-2 ZK1053.2 ZK1053.1 zip-4 nol-58 mif-4 ipla-6 blos-2 srv-14 F23F12.12 top-2 npp-3 cnp-3 T22F3.8 K09E3.7 F42A8.1 rps-27A H06I04.6 H06I04.3 srh-282 sma-10
